Organism: Danio rerio
Source: Alliance of Genome Resources disease annotations
Evidence codes: IEA electronic annotation

Associated genes (2):
- cdh1 (cadherin 1, type 1, E-cadherin (epithelial)): implicated via orthology, IEA based on CDH1 (Hsa)
- si:dkey-30c15.12 (si:dkey-30c15.12): implicated via orthology, IEA based on CDH1 (Hsa)

Disease: hereditary diffuse gastric cancer
A diffuse gastric cancer that is characterized by characterized by the development of diffuse (signet ring cell) gastric cancer at a young age, associated with germline heterozygous mutations of CDH1, MAP3K6 and CTNNA1 genes.
Identifier: DOID:0080764
Synonyms: CDH1-RELATED DIFFUSE GASTRIC AND LOBULAR BREAST CANCER SYNDROME; DGLBC; DIFFUSE GASTRIC AND LOBULAR BREAST CANCER SYNDROME; familial diffuse gastric cancer; GASTRIC CANCER, FAMILIAL DIFFUSE BREAST CANCER, LOBULAR; HDGC
Parent terms: is a autosomal dominant disease; is a diffuse gastric cancer
